Organism: Rattus norvegicus
Source: miEAA, miRBase Seed family mature

microRNAs (1):
rno-miR-7a-2-3p

microRNA set: AACAAGU
